# Genetic Imprinting MP:0003121

Organism: Mus musculus
Source: Enrichr library MGI Mammalian Phenotype Level 4 2024
Set type: genes associated with a phenotype
Resource: http://www.informatics.jax.org/

Genes (9):
Abcb7 Arid4a Arid4b Axin1 Gnas Hdac8 Igf2r Kcnq1ot1 Snrpn
